Gene list: Friedreich ataxia
Species: Homo sapiens
Database: Enrichr library Rare Diseases GeneRIF Gene Lists
Set type: genes associated with a disease
Resource: https://www.ncbi.nlm.nih.gov/gene/about-generif

Genes (42):
LYRM4 CA4 FTMT SRF APTX ISCA1 DMPK PIP5K1B PPARG ISCU PPARGC1A KCNC3 AR ATN1 PMPCA APOA1 FMR1 TNNI3 NFE2L2 STUB1 ATXN8 RNF126 HTT HFE AGTR1
CTCF MLH1 VTRNA2-1 ATXN1 TFAP2A CRYAB NFS1 IFNG TNNT2 ATXN3 TTPA FXN ADORA2A FGF21 TP53 POLG SRC
